Compound: SULFAPHENAZOLE
Species: Homo sapiens
Database: Probes & Drugs

Targets (12):
- CHRM1 (cholinergic receptor muscarinic 1): biochemical pActivity 7.65
- CYP2C18 (cytochrome P450 family 2 subfamily C member 18): biochemical pActivity 4.22
- CYP2C9 (cytochrome P450 family 2 subfamily C member 9): inhibitor, modulator; biochemical pActivity 6.52; cellular pActivity 6.7
- CYP3A4 (cytochrome P450 family 3 subfamily A member 4): biochemical pActivity 5.5
- FOLP: inhibitor; drug target
- HSD17B10 (hydroxysteroid 17-beta dehydrogenase 10): biochemical pActivity 5.0
- LMNA (lamin A/C): biochemical pActivity 5.1
- NFKB1 (nuclear factor kappa B subunit 1): biochemical pActivity 5.15
- NPSR1 (neuropeptide S receptor 1): biochemical pActivity 5.5
- POLB (DNA polymerase beta): biochemical pActivity 6.05
- THPO (thrombopoietin): biochemical pActivity 4.8
- TSHR (thyroid stimulating hormone receptor): biochemical pActivity 5.05
